foxp3
Homo sapiens, Harmonizome dataset GeneRIF Biological Term Annotations

forkhead box P3. The protein encoded by this gene is a member of the forkhead/winged-helix family of transcriptional regulators. Defects in this gene are the cause of immunodeficiency polyendocrinopathy, enteropathy, X-linked syndrome (IPEX), also known as X-linked autoimmunity-immunodeficiency syndrome. Alternatively spliced transcript variants encoding different isoforms have been identified. [provided by RefSeq, Jul 2008] (NCBI Entrez Gene Database, 50943)

Set type: biological term
Association: gene-biological term associations from literature-supported statements describing functions of genes
Measurement: association by literature curation

Genes (132):
TP53 IL1B HDAC1 DNMT3B GZMB ICOSLG HLA-DRB1 HLA-G MS4A1 KLRB1 LGALS3 PTGS2 CCL22 KDR FOXD1 NPM1 RUNX1 FOXP4 YY1AP1 TLR9 CTAG1B CXCR4 TLR5 IFNG IL22
HDAC9 CDKN1A SMAD3 TRIB1 IFNB1 IL10 ITGA4 KRT19 PRF1 MIR210 KDM5B LGMN GATA3 CD200 NOD2 CD28 HAVCR2 TIA1 VDR SATB1 MIR21 TLR4 CCR6 CD4 NFATC2
GDF15 ITCH TNFRSF8 KLF10 FASLG MKI67 CD274 SP3 PDCD1 TSLP VAV1 CD58 IRF7 IL4 CTLA4 MMP9 NFKB1 SIRT1 ICOS XBP1 CD52 IL7R SLC2A1 IL23A IL3RA
FOXO1 LATS2 TGFB1 ERBB2 CXCL8 IDO1 IKZF2 CCR4 CREB1 ALK RELA IL17A RUNX3 AKT1 LCK CHI3L1 ENTPD1 STUB1 REL SOCS3 SOCS1 FOXL2 PTPRC RORC HIF1A
FOXP3 EBI3 LRRC32 KAT2B CASP1 CBLB STAT1 BIRC5 TJP1 SPARC HMOX1 C3 NFATC1 STAT3 IL2RA CXCL12 NOTCH1 CD8A TNF IRF1 PIM2 CCL17 STAT5A KAT8 IL6
H1-5 PIM1 GPR83 STAT6 GJA1 CD2 MIR31
